Compound: TETOMILAST
Species: Homo sapiens
Database: Probes & Drugs

Targets (4):
- PDE4B (phosphodiesterase 4B): inhibitor; biochemical pActivity 7.13; drug target
- PDE4C (phosphodiesterase 4C): inhibitor; biochemical pActivity 7.13; drug target
- PDE4D (phosphodiesterase 4D): inhibitor; biochemical pActivity 7.13; drug target
- PDE4A (phosphodiesterase 4A): inhibitor; biochemical pActivity 7.13; drug target
